pigment granule
Homo sapiens, Harmonizome dataset GO Cellular Component Annotations 2023

A small, subcellular membrane-bounded vesicle containing pigment and/or pigment precursor molecules. Pigment granule biogenesis is poorly understood, as pigment granules are derived from multiple sources including the endoplasmic reticulum, coated vesicles, lysosomes, and endosomes. (Gene Ontology, GO_0048770)

Link: http://amigo.geneontology.org/amigo/term/GO:0048770
Set type: cellular component
Association: gene-cellular component associations from curated gene annotations
Measurement: association by literature curation

Genes (25):
APOE, CTNS, DCT, GCHFR, GPR143, HPS4, ITGB3, MFSD12, MLANA, MREG, MYO5A, PMEL, RAB17, RAB27A, RAB27B, RAB29, RAB32, RAB38, RAB9A, SGSM2, SYTL1, SYTL2, TMEM33, TYR, TYRP1
